OR5H6 (Homo sapiens): relations recorded in curated interaction databases

OR5H6 interacts with ACP3 (HPRD) [PMID 15174051]; APOA1 (HPRD) [PMID 15174051]; APOL1 (HPRD) [PMID 15174051]; BAZ1B (HPRD) [PMID 15174051]; C3 (HPRD) [PMID 15174051]; CTR9 (HPRD) [PMID 15174051]; FN1 (HPRD) [PMID 15174051]; IGHG1 (HPRD) [PMID 15174051]; IGHM (IntAct/HPRD) [PMID 15174051]; IGKC (HPRD) [PMID 15174051]; KRT1 (HPRD) [PMID 15174051]; KRT9 (HPRD) [PMID 15174051]; PAPPA (HPRD) [PMID 15174051]; RUNX1 (HPRD) [PMID 15174051]; TIAM1 (HPRD) [PMID 15174051].